Gene list: Toxic Epidermal Necrolysis
Species: Homo sapiens
Database: Enrichr library DisGeNET
Set type: genes associated with a disease
Resource: https://www.disgenet.org

Genes (66):
MARCHF1, ABCB6, ABCG2, ALB, ATP6V1G2-DDX39B, BCL2L10, CASP9, CAV1, CCL27, CCR10, CELF2, COPS5, CSF3, CTNNB1, CUL1, CUL4A, CYP2B6, CYP2C9, DDX39B, DERL1, ELMO1, EP300, FASLG, FBXO6, FSHB,
GNLY, HCP5, HLA-A, HLA-B, HLA-C, HLA-DQB1, HLA-DRB1, HSPG2, IFNA2, IFNG, IKZF1, IL13, IL4, MIF, MIR18A, NEDD4, NFKB1, NFKBIZ, NOS2, NUCB1, PARP1, PLG, PLXNA3, PML, POU5F1,
PSMC5, PSORS1C1, PSORS1C3, PTGER3, PTGIS, RB1, RBM45, RBX1, SETX, SOD1, TLR3, TNF, TRAF3IP2, UMAD1, VCP, WASF1
